NCIH3255
Homo sapiens, Harmonizome dataset CCLE Cell Line Gene Expression Profiles

Set type: cell line
Association: gene-cell line associations by differential expression of gene across cell lines
Measurement: gene expression by microarray

High expression (343):
SFTA2, SRPX2, MAP3K9, SLC60A1, PRSS8, TSPAN6, CDC50B, ICAM1, NAALADL2, STEAP4, SUMF2, PLXNB2, PPARD, GIPC1, ADGRF5, ERG28, NPEPPS, C1orf116, PON3, PPDPF, ERO1A, FLVCR2, WDHD1, CXCL17, PIGA,
NIPSNAP2, CCT6A, ONECUT3, CLDN9, NKX2-1, NTN1, SLC16A9, TMEM150A, KCNN4, EVPL, CEACAM6, SLCO2A1, TECPR1, PTGS2, NPC2, FUT8, JDP2, CTSD, PNKP, LMBRD2, C16orf89, TRPC6, TMX1, LMO3, CLDN4,
NCEH1, ESYT2, TMPRSS11E, NCAPG2, MTA1, YIPF3, RNASE1, PCP4L1, FCF1, TNMD, SLC44A2, CNOT12, HIP1, LIPH, VSTM2L, ARF6, SMIM5, PSEN1, MBOAT1, SFTPD, NAPSA, PAK6, GGT5, STYXL1, TREM1,
MUC1, MRPS17, OSMR, PDIA4, SLC20A2, MAB21L4, DENND6B, MAPK13, CD46, IL36RN, CDH1, LANCL2, PRKCI, CYB5R1, KDELR1, ISCA2, CYP51A1, LOC400940, SLC34A2, SEC61G, TMED10, NUMB, SEMA3A, CDC42BPB, SFTPB,
EGFR, VTI1B, TAX1BP1, LEMD2, NYNRIN, AREL1, SMPDL3B, ARFGEF1, MBOAT2, TLE2, PSPH, FUCA1, ADGRF4, DNAJA1, SEC62, ALG12, PALS1, FNDC3B, SFTPA2, PPP4R3A, PBX2, FGFR3, RAB15, GRHL1, NECTIN4,
FAM20A, SGMS2, TMEM41A, TMEM164, ATP13A4, HERPUD2, KCNQ3, FLJ23867, ADGRF1, STOM, ZFYVE21, MACC1, B3GNT3, LOC100507221, LLGL1, DGCR2, KRIT1, NUP205, BTC, RNF141, MOSPD3, TMPRSS13, ADAM9, CCDC134, ELOA2,
ZNF90, LGMN, TBL2, PHACTR3, CASD1, HOPX, ZNF680, ANGEL1, SFTA3, FLII, ADSS2, MBIP, CLTRN, FASTK, TRAPPC14, SMG7, DGCR11, SCAMP4, LMF2, UQCC2, PRSS22, ATL2, CDC50A, CFHR2, SGSH,
B3GNT7, FAM199X, GMFB, RIMOC1, SLC39A9, LINC00102, YWHAE, ACP2, NAMPT, TRIP6, DMBX1, SBNO2, TMEM9B, ABCA12, UPK2, NKX2-1-AS1, PSMD10, ZDHHC5, LRIG3, H1-8, CFAP97D1, ZFP36L1, MERTK, CLCF1, LIMK1,
GALNT18, TBX19, LOC692247, DMPK, KCNK5, SRD5A3, BAIAP2L1, ALAD, STRN3, ACTB, FIGNL1, CLDN12, BCR, ACTR10, AHDC1, NRK, RAB11FIP1, SECTM1, PNPLA8, CA10, SCEL, MFN1, LOC1720, RALGAPA2, GDPD3,
AHR, SMIM11, SIDT1, TSPAN13, HYCC1, LPCAT1, NF1, PEX13, RPS6KA2, TMEM41B, RAB11B, ESYT3, UBAP1, IRGQ, TTC9, CRYBB2P1, GGCX, TYW1, PIP4K2C, CRIP2, DBNL, FUNDC1, YKT6, INHBB, PWWP3B,
CNOT4, PPP1R9A, GARIN1A, FKBP3, ABCA8, TBL1XR1, VPS41, PPIL2, TMEM87B, ZNF410, DNM3, WASL, ENTREP1, ACE2, UBE2D1, RAPH1, TUBGCP6, CDH3, PSG3, FAM161B, PNPLA2, JMJD8, SLC12A9, ZDHHC8, GPRIN2,
MNAT1, XKRX, STK31, TSC22D2, EMC10, LINC00226, CLPTM1L, ANO8, CD55, IVL, SLC22A31, DHRS7, ADCK1, PLEKHG3, TMEM53, CABIN1, PEX1, S100A9, PRODH, OSTM1-AS1, ACAD8, LRRTM1, SHISA3, MIDN, SNHG10,
EIF5, TP53I11, MDFIC, VDR, EP300, C5orf22, RNF181, GNB2, IL13RA1, GOSR2, TMEM125, MYO6, TEAD3, REN, SNX13, CLSTN3, GTPBP10, SPSB2, FUT3, SUSD6, ARHGAP28, PON2, ZDHHC21, GALNT3, FKRP,
LRRC75B, EMC1, SLC35D4, GKN2, PLAUR, APOBEC2, KLC3, ATPSCKMT, ADIPOR1, SPRY1, ERP27, DSTNP2, CHSY3, POU5F1P4, SNW1, APBA1, CHCHD2, ALPP

Low expression (949):
TRPC2, IAPP, KRT79, AGAP11, SAP18, IGLV7-43, TRAF3IP3, LINC00901, CORIN, TXLNB, ABCC8, TSHR, ZBTB3, CYP2C18, CDC20B, DCAF10, UCK2, CCNB3, ASB5, SPOCK3, THSD7B, MSH4, ELOB, ARHGEF25, NKX3-2,
HORMAD2, PKLR, BBIP1, ZNF804A, LECT2, KRTAP11-1, TLL1, SYT13, KCNJ3, LOC401324, LTF, CHIA, GRIK1-AS1, GPRC6A, MAP3K12, LRRC32, DEFA6, OSCAR, SLC7A8, LOC145783, IRAK4, TTTY15, NUFIP1, GDF10, BTLA,
FAM53C, CNTN4, COMMD6, PABPC1L2B, STK32B, CUEDC2, PCDH17, EGFL6, LARS1, IL18RAP, GPR174, SIGLEC6, SPMIP8, PUS7L, COLEC10, SEMG1, DRC1, FLG, FAM216A, ATP4A, SLC7A4, LAIR2, SOX5, GALR3, ABCG5,
ZNF582, TOMM20, DPH3, DNAJC7, LOC100507351, ASXL3, USP12, C11orf71, STX1B, LY6S-AS1, SLC22A14, MYO15B, EDA2R, LRRC3B, ACTR1B, EDAR, MACIR, CILP, ACAD10, YY2, CER1, RCL1, CD163, STOML3, ATP5MG,
GPR82, PTPRD, MRGPRF, LRRC2, SPATA4, KCNAB2, ZNF423, GAD2, CGA, GABRB2, JAGN1, COL11A2, TSGA10IP, PROKR2, MAS1, MED12L, TUFM, KBTBD12, DTX2P1-UPK3BP1-PMS2P11, LOC645188, CDH17, C3orf70, PAX2, PDE2A, SCGB2B2,
LOC100506504, LOC729506, CNTN5, ADO, CALCB, CD300A, DCDC1, RPL3L, FBXL21P, SLFNL1, CCDC50, PRDM11, KCNA1, ADAM18, ZNF236, MED4, TEX10, BSN-DT, ADGRB3, CSMD2, LOC100132735, ZIC3, BEND2, SOX10, PMCH,
HBBP1, PUM3, BCORL1, LINC02961, TREM2, SNX12, PPP1R27, KCNU1, BPIFB6, ARHGAP6, SEMA5B, P2RX7, RNF150, ASB10, ZP4, GRIPAP1, TRAV8-1, CT83, FGF1, BMP10, FAM170B, MDS2, LOC100130219, BORCS7, SLC16A1,
ZNF771, F2, KLK11, NPBWR2, CYP27B1, FRRS1L, GH1, HMGCS2, TMEM176B, ARMC3, SLA, KIF17, TATDN2, ZNF541, ZNF831, UTS2B, TCL1A, EPB41L4A-AS1, LBX1, PRR9, GPR88, NLRP14, AGTR1, EIF2S2, SEPHS1,
TSSK3, NOBOX, AFG1L, ADAMTS13, SPINK7, AVPR1B, POLR1D, LINC02875, FAM9A, NLRP8, OSBP2, PTCHD1, CHST9, EGFLAM, LOC149373, KCNC1, ZNRF4, CCM2L, LINC00588, PROSER3, RPL28, PLP1, ZNF343, IGHM, IL22,
PTGER1, CD48, KIF5C, RGS4, PIRT, KCNK10, POPDC1, GP5, MEI1, LBP, TM6SF2, PRKN, CSKMT, ZPBP2, LDLRAD4, C17orf78, PIN1P1, SCAMP5, SALL3, PRND, AFM, LOC340074, IDE, LOC339166, FGF14-IT1,
SLC25A51, FGFR4, STXBP5L, BCAR4, LOC284080, CSF1R, NPAS3, PRF1, CSF3R, IP6K1, TM6SF1, HMGCLL1, CRNN, SUGT1, CD1C, ENTPD1, SIGLEC16, CDC16, CD34, HOXD9, OR12D2, PICSAR, CYP27A1, KIF5A, NWD2,
SLC8A3, LINC01599, PAEP, PRDM13, PRELP, LOC100506319, CCDC170, PDE6G, USF3, VIPR2, PSKH2, DMBT1, CRACR2A, AADACL2, SERTM1, CCT8L2, PCDHB1, FCER1G, TRPM8, LOC100130503, ZNF598, ECSCR, FOXN2, DCX, AXIN2,
NT5C1A, MC4R, IL21R, OTOGL, DNAH6, CNR1, EIF1, KRTAP8-1, SPZ1, MS4A1, VGLL2, LRRN2, HSPB3, MTCP1, CD40LG, IRF8, SLC6A12, OR2J3, EIF1AX, TFDP3, LYZL6, PANK3, KBTBD6, PRDM4, GREM1,
NR1I3, PRM1, PZP, PRNT, GUCA1A, KCNK13, THAP2, TMEM220, MRGPRX4, TPSG1, LOC100130950, PKD2L2, PREX2, GAGE1, CSF2RB, SGCZ, NARS1, MIP, PEBP1, KNDC1, PTDSS1, GPRIN3, TRAV10, KCNE3, VPS36,
EFCAB13, NR4A3, ISCA1, GSTM5, CBLL2, ANKRD26P3, LINC00319, DDX3Y, LOC100506675, ZNF706, PPP1R16B, FIGLA, UBAP1L, HSD11B1L, MTIF3, GPR31, ZBED6, PCGEM1, LOC100505776, KCNIP1, ULK4, SOX30, RIC8B, LOC100506895, AKAP7,
SLCO1B3, LOC285819, PRAC1, XGY2, RFX4, GLYCTK, CCDC174, ATP2B2, LARS2, SAXO1, PDE1A, C9orf72, KCNK4, WNK3, LRRC3, F8, OR2L1P, TTC28, PAPPA2, ALG5, SLC12A1, LRRC52, MPP4, PRR35, ACTL7A,
HES2, VASH1, FOXG1, GIMAP1, MIR7-3HG, SH3GL3, LOC100507403, MRAP2, TNR, N4BP2L2, CCDC141, MCF2L2, PCDHGA9, GPT, TF, EOMES, ZNF691, THAP3, BEST4, INTS10, DOCK8-AS1, GABARAPL2, H4C7, GABRB1, FGF14,
OGDHL, RTTN, KRT75, CD38, ASPA, CCDC87, CELA3A, COL22A1, TMEM132D, DIRAS3, PLEKHO2, MS4A3, RTN1, GUCY2C, TBX3, ZACN, FXR1, RPA4, RNF122, GPR173, BPIFA1, SMC3, HVCN1, AP4B1, RPL13,
DKFZP434J0226, CDYL2, NHERF4, OR6W1P, ANKRD31, CTAGE1, FLI1, ADAMTSL3, NR1H4, MROH2B, ARHGAP23, HAR1A, SCML4, STK10, SLC5A4, FPR1, CAMSAP1, SLC17A3, ZNF490, AQP4-AS1, DNAJC19, OR1I1, ZP2, EEF1A1, LGR6,
PRKCQ, LOC100505549, LOC100507654, SH3GL2, DSCR8, ITIH4, CHCHD4, MAP1LC3A, ZNF215, DTNA, KRT9, CNN1, CKAP2, FAM13A-AS1, TRAF1, CACNA2D1, SNRPE, NRG2, PLN, IMPA1, GP1BA, BRK1, CCDC172, AK3, LOC731424,
RAB29, IGHV1-69, TUBB1, PPARGC1B, ZC3H11A, COQ7, MYRF-AS1, LOC100507291, TLR10, GTF2E2, C5orf24, TEX14, HELB, PRRG1, KDM5D, NHEJ1, DPP6, FAM162B, CCR9, TKTL1, IDI2-AS1, DRC11, PIK3C3, PKNOX2, OR1Q1,
SIRPA, SEZ6L, GALNTL5, MYT1L, P2RX6, COA4, PRSS33, SNHG6, TRAV24, SLC6A4, LINC01561, CCDC25, PNLIP, NICN1, ANO4, SLC2A9, TSPAN11, PRDM7, FGD1, ANKRD28, CADPS, TMEM72-AS1, PRR5L, PDE8B, LAMB2P1,
CLVS1, DISP3, PCAT4, GNLY, STK4, USP29, CPN1, FLYWCH1, CCDC3, TDRD3, PPP1R17, FAM135B, DMAC1, H1-6, LOC100506999, GSTP1, RPUSD4, DPPA4, FGF18, ZNF407, BOC, TRMT10C, FAM124A, N4BP2L1, ITK,
BCO1, ZCCHC18, AICDA, LINC00525, POMP, GPR34, XPC, CDHR1, CST9, KCNE2, DMRTB1, OR5L2, PTPRO, GZMK, SIK2, ADCYAP1R1, COX7B, CATSPER3, C10orf55, ZBTB16, CYP8B1, TCF12, C20orf181, SLITRK2, CUTC,
CEACAM4, GRK4, PAH, HDC, TPTE, SYNDIG1, TMC2, PLAC9, ATP5F1A, ZNF491, FBXL15, CCDC177, KNOP1, FRAT2, SCN2B, KCNN3, PRPS1L1, CACNG6, RPS14, ELP3, RYR3, FERD3L, TSNAXIP1, LOC283887, OTP,
RPL13AP17, PCDH9, H3C8, LINC01558, LUZP4, PTH, KRT37, LOC100506606, PRDM10-DT, LOC100507461, ACAT1, LOC653160, CCDC191, LMAN1L, SERPINB12, FASTKD5, MRPL57, FGR, COL6A3, MCPH1, SLC25A26, WDR18, ZBTB24, DZIP1L, IFNA16,
CYP2B6, MTMR9, PTPN7, ZNF668, ATP5MC1, TWNK, ECRG4, SPRR2G, ST8SIA2, ZNF503-AS1, GPBAR1, PMPCA, PIBF1, SPATA19, ATRNL1, DIPK2A, TMPRSS11D, KIAA1755, SLU7, ETFBKMT, IQSEC3, LRRC4C, UQCRB, TTR, PLA2G2D,
FLJ30679, TRBV10-2, KRT40, LOC340357, LOC100506271, POMK, HMGN4, DRICH1, CALML6, OR2F2, CYP26A1, GBA3, TRPV2, BTF3L4, DDX43, TPT1-AS1, SH3BP5L, GRIN2C, SLC30A10, ATP8B5P, GLRA2, LOC100131691, FAM47B, SLC22A16, COX7C,
KIR2DL3, HYAL1, OPALIN, ASB16, SLC30A8, NECAB2, PPP1CC, DEFB124, MIR4500HG, APBB1IP, CRHR1, ODAM, KRT5, CR1, OTUD7A, NOL4, HCN4, CCL16, HDAC8, LOC151121, OPN5, SLITRK1, NPPB, RPL32P3, LMO4,
TSHZ3, ELAPOR1, LOC100130428, MTMR10, CARS2, C1QTNF1, C7orf33, CLDN17, B4GALNT1, ERO1B, NRROS, LOC648691, COL2A1, SLCO2B1, MAGEL2, BPESC1, ITPRIPL1, ADAMDEC1, OR2K2, FGD5-AS1, LOC100506858, PPM1E, NMUR2, LOC285847, IGBP1,
TXNL4A, KLRG1, OCA2, CPA2, SLC35D3, GJA4, ANKAR, NLRP4, SERPINB8, DDC, ESR2, CCDC184, FRMD8, KAZALD1, POP1, CXXC1, ZMYND19, LOC100134368, GPRC5D, TMEM100, UBA7, CRCT1, MAGI2-AS3, RPL15, CLDN19,
SERPINI2, SIRPD, PARN, ST8SIA5, HINT1, PARVG, SNRPB, NPFF, AIPL1, IHO1, CXXC1P1, DACT3, AGBL2, GARIN6, ARMH4, RCVRN, FGD2, MAGEA8, FAM32A, LRRC43, CSTL1, ACACB, HPYR1, LINC01555, ZFYVE27,
RFX3, CDKN2B-AS1, UBE2V2, MEIG1, ODF1, LOC151484, MLLT11, CHST10, HRH3, SERPINB4, GALNT15, LINC00330, MBD2, EMILIN2, OR10A3, WNT8B, IGSF9B, DCAF16, UIMC1, RTP3, F9, PAIP2, INTS6L, ELP6, DTWD1,
PCDH12, CRHBP, HDGFL3, SYCN, SBNO1, PIK3R5, DNTT, TRAV21, DIRAS2, KCNH1, TLL2, ATP1A2, NIPA2, KIRREL3-AS3, KCNA4, LOC100652972, LCN10, TOE1, UGT3A1, GALNT17, TRAV36DV7, PTGDR, SYNGR1, LOC286437, FSD1L,
TNN, CES3, HCG26, TEX38, BRWD3, TMEM235, GPR68, PM20D1, KPNA3, GTF3A, LINGO2, SAMD14, BRS3, IFNG, ODF4, LGALS14, SLC7A14, HAPLN4, USP7, SPON1, RNASEH2B, RFX5, INTS6, P2RX5, PHTF1,
FECH, LOC388780, KRT2, PDZRN4, TMEM37, LOC643355, STAP1, MTDH, FAM24A, BMP6, ARIH2OS, C6, OLFM1, GRID1, TMPRSS3, CDKL3, GNG3, OR2J2, TRERF1, GABRR1, DDX31, ZAN, SIGLEC11, SCRG1, TTC32,
LINC00518, LINC00445, SLC18A1, CHST7, RBM26-AS1, SNAP25, ILDR2, CHRDL1, FGD5, SYN2, EPHA3, PER3P1, FLJ25758, POM121L2, TFEC, PAQR9, MFAP3L, GRM3, NDUFAF5, GABBR2, SIGLEC9, STPG2, NIBAN3, EID3, CISD2,
ELAVL2, KLK8, ANGPTL2, CHRNA3, RPP30, ATXN3L, KLHL14, ZPBP, TRPM1, IRGC, FLJ16779, CCDC51, CMTM5, OR51I1, INHBC, GABPB1-IT1, ITIH3, SLC45A1, PROX1, UBAC2-AS1, GATC, COQ10A, TIRAP, IZUMO1
